# Golgi membrane

Organism: Canis lupus familiaris
Source: Gene Ontology annotations
Aspect: cellular component
Evidence codes: EXP inferred from experiment; IBA biological aspect of ancestor; IEA electronic annotation; ISS sequence or structural similarity

The lipid bilayer surrounding any of the compartments of the Golgi apparatus.

Genes annotated directly (10):
- SLC35A2 (solute carrier family 35 member A2): located in, IEA; ISS | is active in, IBA
- SLC35A3 (solute carrier family 35 member A3): is active in, IBA | located in, IEA; ISS
- RAB10 (RAB10, member RAS oncogene family): located in, EXP PMID:17132146; IEA
- ARFGAP3 (ADP ribosylation factor GTPase activating protein 3): is active in, IEA | located in, IEA
- B3GALT4 (beta-1,3-galactosyltransferase 4): is active in, IBA | located in, ISS; IEA
- ARFGAP2 (ADP ribosylation factor GTPase activating protein 2): is active in, IEA | located in, IEA
- SLC35D2 (solute carrier family 35 member D2): is active in, IBA; IEA
- B3GAT1 (beta-1,3-glucuronyltransferase 1): is active in, IBA | located in, IEA; ISS
- CHPT1 (choline phosphotransferase 1): is active in, IEA | located in, IEA
- GNAI3 (G protein subunit alpha i3): colocalizes with, IEA

Genes annotated directly: is active in, IBA | located in, IEA (61):
GOLGA3, B3GALNT1, COPG2, SLC35B1, MAN1A2, ERGIC1, POMGNT1, LOC100683203, A0A8I3MXE7, ZDHHC17, UBIAD1, B3GALT6, RER1, SLC35A4, B3GAT3, SGMS1, B3GAT2, MYMX, YIF1B, RNF175, LMAN1, FKRP, LMAN1L, STX5, B3GNT8,
UNC50, B3GALNT2, TEX261, TVP23A, FKTN, FTCD, B3GNT3, ZDHHC13, PGAP4, GOLGA5, TVP23B, GLG1, MGAT2, B3GNT4, PCSK4, SGMS2, PCSK5, B3GALT2, COPG1, FURIN, VPS45, NAA60, SLC35A1, YIF1A, LMAN2L,
SLC35B4, ACBD3, LOC609055, A0A8I3RU45, HUWE1, B3GALT5, RNF121, LOC111097775, B3GNT6, CASD1, B3GNT9

Genes annotated directly: located in, IEA (319):
GCNT2, KDELR1, TRAPPC4, NLRP3, NMNAT2, PIKFYVE, GOLIM4, HACE1, GALNT11, LARGE1, SURF4, RAB33B, DOP1B, SREBF1, MAN1C1, GPSM2, ST6GALNAC2, GALNT14, COPZ2, CAV2, SCAP, ABCA6, RFNG, PDCD10, B4GALT2,
RNF24, HPD, GPER1, GBGT1, ARMH3, SLC35A5, ST3GAL4, SAMD8, DIPK2A, RAB6B, RHEB, ARFGEF2, RASGRP1, STX16, UST, ARCN1, ATL1, DOP1A, GALNT15, TMEM87A, ZDHHC23, DBNL, GBF1, PXYLP1, POFUT4,
TRIM23, NAPEPLD, ZDHHC20, AP3D1, LARGE2, GOSR2, YIPF4, LOC489516, INPP5E, STX12, COG5, CHST12, A0A8I3MLP2, A0A8I3PYU7, ARFGAP1, WSCD1, ST8SIA2, POFUT3, FAIM2, GALNT17, CLCN5, CAV1, RAB30, LDLRAD4, GALNT13,
PLD4, PSEN2, ST8SIA4, FZD5, VTI1A, LFNG, GCNT3, MAN2A2, SLC9A8, YIPF6, TMEM59L, TAPBPL, COG6, RNF125, WLS, GBA2, TMEM167A, GFY, ST8SIA6, GNPNAT1, TMEM59, PLD1, PMEPA1, COG2, SPPL2B,
B4GALT5, GALNT18, COG1, B4GALT6, ST6GALNAC4, SLC35B3, ERGIC2, GPSM1, RXYLT1, PI4K2B, PGAP2, CHST4, A4GNT, IHH, MFNG, GABARAPL2, CHST10, GALNT3, COPE, ST3GAL5, LMAN2, CLSTN3, A4GALT, GORASP2, PTGES2,
GNPTAB, TRAPPC3, CHST7, SREBF2, LEPROT, LOC474642, GOLT1A, CHST11, ZDHHC9, PLCE1, MANEAL, TPST1, ZDHHC3, HS3ST5, MAN1A1, ADAM10, GOLGA7, ZDHHC19, BET1L, LOC489707, YIPF2, LOC102152620, RIC1, NDST2, GOSR1,
RAB11FIP5, CADM4, MTOR, LOC100683388, PKMYT1, SHH, GAD2, DHCR24, ENTPD4, KDELR2, CHST9, HS3ST6, YIPF5, MAPKAP1, GALNT16, NDST4, TMED9, ST6GALNAC3, B4GALNT2, COPB1, OAS2, SLC9D1, WHAMM, ECE1, MGAT5B,
NDFIP1, ITM2B, ERGIC3, QSOX2, NDST3, CAMK1G, COG7, MYMK, KDELR3, B4GALT4, ST8SIA1, STX10, RAB26, USO1, EGFR, GOLPH3L, COG4, SCAMP5, MAN2A1, ACER2, B4GALT1, SLC50A1, SLC39A13, ST6GALNAC5, LOC102156144,
MPP4, STEAP2, GOLGA1, STX18, LOC476397, CHST8, ECE2, WSCD2, PITPNB, GOLT1B, CHST2, CHST3, LRRK2, GALNT9, LOC119879146, A0A8I3MNU4, OTOF, RAB12, MGAT5, TBC1D20, TMEM87B, UGCG, LOC102156298, LPCAT2, RHBDF1,
SNAP29, PYCARD, CAV3, MGAT4A, PLD3, TRAF3IP3, COPA, ABCA5, GLT8D1, MARCHF4, MBTPS1, SLC16A13, TNKS, TMEM130, RAB6A, ST6GAL1, USP32, ST3GAL6, FNDC3A, ABCB6, GALNT8, B4GALT7, ARFGEF1, GCNT1, COG8,
LYSMD3, COPZ1, ST6GALNAC6, GRM6, B3GNT7, B4GALT3, CHST1, A0A8I3NXN9, ST8SIA3, DHH, EBAG9, GALNT2, ZDHHC4, TNKS2, GALNT6, GALNT1, RAB2B, CLSTN2, MOSPD1, SLC71A1, SYS1, MARCHF9, HS3ST2, SLC10A7, SMPD3,
GALNT5, CHST13, OSBP, STX6, RAB11FIP3, TMBIM1, GOLPH3, ARHGAP21, SEC16B, BLZF1, GORASP1, COG3, SCOC, LOC102153143, ST8SIA5, ROCK1, UXS1, HAS2, LOC479600, ALDH7A1, GOLGA7B, LOC119869843, PAQR4, ARL3, B4GAT1,
COPB2, GALNT12, C6orf89, SEC16A, HEPACAM2, B4GALNT1, LYSET, PCSK7, TPST2, QSOX1, GALNT10, TMEM167B, PGAP3, HS2ST1, SH3GLB1, HS3ST3A1, YKT6, GALNTL6, GCC1

Genes annotated directly: located in, IEA; ISS (5):
- CLN3 (CLN3 lysosomal/endosomal transmembrane protein, battenin)
- DRD2 (dopamine receptor D2)
- PSEN1 (presenilin 1)
- XYLT1 (xylosyltransferase 1)
- ZDHHC8 (zinc finger DHHC-type palmitoyltransferase 8)

Genes annotated directly: is active in, IBA (12):
- SLC35H1 (solute carrier family 35 member H1)
- TMEM181 (transmembrane protein 181)
- SRGN (serglycin)
- SLC35E2 (solute carrier family 35 member E2)
- RAB43 (RAB43, member RAS oncogene family)
- SLC35D1 (solute carrier family 35 member D1)
- A0A8I3Q5I0
- IFT27 (intraflagellar transport 27)
- SLC35D3 (solute carrier family 35 member D3)
- SCFD1 (sec1 family domain containing 1)
- RGP1 (RGP1 homolog, RAB6A GEF complex partner 1)
- SLC35E1 (solute carrier family 35 member E1)

Genes annotated directly: is active in, IBA; IEA | located in, IEA (4):
- MANEA (mannosidase endo-alpha)
- SLC35C1 (solute carrier family 35 member C1)
- SLC35B2 (solute carrier family 35 member B2)
- ST6GALNAC1 (ST6 N-acetylgalactosaminide alpha-2,6-sialyltransferase 1)

Genes annotated directly: is active in, IEA (5):
SLC30A5, SLC26A9, PAQR3, SLC35G6, SLC2A1

Genes annotated directly: located in, ISS; IEA (7):
FUT9 RAB11A RAB21 RAB2A RAB9A TMCO1 XYLT2

Further genes annotated to more specific terms (1):
- CFP (complement factor properdin)

Identifier: GO:0000139
Synonyms: Golgi apparatus membrane
Parent terms: is a bounding membrane of organelle; part of Golgi apparatus
Child terms with annotated genes: cytoplasmic side of Golgi membrane (1)
